GO term: N-acetylglucosamine 6-O-sulfotransferase activity
Species: Bos taurus
Database: Gene Ontology annotations
Description: Catalysis of the reaction: 3'-phosphoadenosine 5'-phosphosulfate + N-acetyl-D-glucosamine = adenosine 3',5'-bisphosphate + N-acetyl-D-glucosamine 6-sulfate.
Identifier: GO:0001517
Synonyms: N-acetylglucosamine 6-O-sulphotransferase activity
Parent terms: is a sulfotransferase activity
Aspect: molecular function
Evidence codes: IBA biological aspect of ancestor; IEA electronic annotation

Genes annotated directly (5):
- CHST2 (carbohydrate sulfotransferase 2): enables, IBA; IEA
- CHST4 (carbohydrate sulfotransferase 4): enables, IEA
- CHST3 (carbohydrate sulfotransferase 3): enables, IBA
- CHST6 (carbohydrate sulfotransferase 6): enables, IEA
- CHST7 (carbohydrate sulfotransferase 7): enables, IBA
